Sstr1
Mus musculus, miEAA, miRTarBase mature

microRNAs (5):
- mmu-miR-129-5p
- mmu-miR-15a-5p
- mmu-miR-335-3p
- mmu-miR-3572-3p
- mmu-miR-421-3p
